Organism: Caenorhabditis elegans
Source: Alliance of Genome Resources disease annotations
Evidence codes: IEA electronic annotation

Associated genes (1):
- rpl-21 (Large ribosomal subunit protein eL21): implicated via orthology, IEA based on RPL21 (Hsa)

Disease: hypotrichosis 12
A hypotrichosis that has material basis in a autosomal dominant mutation of the RPL21 gene on chromosome 13q12.2.
Identifier: DOID:0110709
Synonyms: hypotrichosis type 12; HYPT12
Parent terms: is a autosomal dominant disease; is a hypotrichosis
